iodide transport
Rattus norvegicus, Gene Ontology annotations

The directed movement of iodide into, out of or within a cell, or between cells, by means of some agent such as a transporter or pore.

Identifier: GO:0015705
Parent terms: is a monoatomic anion transport; is a inorganic anion transport
Child terms with annotated genes: iodide transmembrane transport (2)
Aspect: biological process
Evidence codes: IDA direct assay; IEA electronic annotation; ISO sequence orthology

Genes annotated directly (5):
- Kcne2 (potassium voltage-gated channel subfamily E regulatory subunit 2): involved in, ISO
- Mfsd8 (major facilitator superfamily domain containing 8): involved in, IEA
- Slc5a5 (solute carrier family 5 member 5): involved in, IDA PMID:8559252; IEA; ISO
- Kcnq1 (potassium voltage-gated channel subfamily Q member 1): involved in, ISO
- Tg (thyroglobulin): acts upstream of or within, ISO

Genes annotated directly: involved in, IEA; ISO (4):
- Slc26a7 (solute carrier family 26 member 7)
- Ano1 (anoctamin 1)
- Slc5a8 (solute carrier family 5 member 8)
- Slc26a4 (solute carrier family 26 member 4)

Further genes annotated to more specific terms (1):
- Slc5a6 (solute carrier family 5 member 6)
